Gene list: punctata
Species: Homo sapiens
Database: Harmonizome dataset GeneRIF Biological Term Annotations
Set type: biological term
Association: gene-biological term associations from literature-supported statements describing functions of genes
Measurement: association by literature curation

Genes (7):
AGPS, ARSL, EBP, GNPAT, LRAT, PEX7, RLBP1
